Organism: Rattus norvegicus
Source: Rat Genome Database disease ontology annotations
Evidence codes: ISO sequence orthology

Genes annotated directly (14):
- Abcc9 (ATP binding cassette subfamily C member 9): ISO from ClinVar PMID:24033266
- Ank2 (ankyrin 2): ISO from ClinVar PMID:17161064
- Cacna1c (calcium voltage-gated channel subunit alpha1 C): ISO from ClinVar PMID:28492532
- Cacna2d1 (calcium voltage-gated channel auxiliary subunit alpha2delta 1): ISO from ClinVar PMID:17576681
- Dsp (desmoplakin): ISO from ClinVar PMID:20031617
- Gpd1l (glycerol-3-phosphate dehydrogenase 1 like): ISO from ClinVar PMID:11839626
- Mybphl (myosin binding protein H-like): ISO from ClinVar PMID:25741868
- Scn10a (sodium voltage-gated channel alpha subunit 10): ISO from ClinVar PMID:12097481
- Scn3b (sodium voltage-gated channel beta subunit 3): ISO from ClinVar PMID:20031595
- Scn5a (sodium voltage-gated channel alpha subunit 5): ISO from ClinVar PMID:10684611
- Slmap (sarcolemma associated protein): ISO from ClinVar PMID:25741868
- Tcap (titin-cap): ISO from ClinVar PMID:23861362
- Trpm4 (transient receptor potential cation channel, subfamily M, member 4): ISO from ClinVar PMID:25741868
- Ttn (titin): ISO from ClinVar PMID:23396983

Disease: Sudden Unexpected Nocturnal Death Syndrome
Identifier: DOID:9002919
Parent terms: is a Brugada syndrome; is a syndrome
